GO0045588 positive regulation of gamma delta t cell differentiation
Homo sapiens, miEAA, miRWalk GO mature

microRNAs (9):
hsa-miR-1229-3p, hsa-miR-124-3p, hsa-miR-222-3p, hsa-miR-23b-3p, hsa-miR-324-3p, hsa-miR-331-3p, hsa-miR-615-3p, hsa-miR-93-3p, hsa-miR-99b-3p
